Organism: Homo sapiens
Source: miEAA, NPInter mature

microRNAs (25):
hsa-miR-493-5p, hsa-miR-186-3p, hsa-miR-5590-3p, hsa-miR-381-3p, hsa-miR-365b-3p, hsa-miR-125a-3p, hsa-miR-362-5p, hsa-miR-155-3p, hsa-miR-4644, hsa-miR-29a-5p, hsa-miR-140-3p, hsa-miR-4306, hsa-miR-223-3p, hsa-miR-488-3p, hsa-miR-485-3p, hsa-miR-29b-2-5p, hsa-miR-379-3p, hsa-miR-329-3p, hsa-miR-340-5p, hsa-miR-365a-3p, hsa-miR-185-3p, hsa-miR-296-3p, hsa-miR-300, hsa-miR-6884-5p, hsa-miR-142-3p

microRNA set: RP11-373L24.1
